# abnormal body color

Organism: Drosophila melanogaster
Source: FlyBase phenotype annotations (phenotypic class, or the anatomical structure affected)
Aspect: phenotypic class

A phenotype that is any abnormality in body color compared to wild-type.

Genes whose perturbation gives this phenotype (100):
- rgt (reduced pigment): rgt<1>
- Sxl (Sex lethal): Sxl<N.Hsp83.lacZ> (male) PMID:10357929
- l(1)12Bb (lethal (1) 12Bb): l(1)12Bb<9-117>; l(1)12Bb<20-221>
- Pigmentless (Pigmentless): Pigmentless<1> (dominant, female limited)
- dsx (doublesex): dsx<1> (female, recessive) PMID:11117736
- som (sombre): som<1> (recessive)
- t (tan): t<d07784> PMID:16299587; t<1>; t<5> PMID:19900891; 5 more
- g (garnet): g<3> (recessive) PMID:9151686
- plw (pale wing): plw<1>
- ptg (pentagon): ptg<3>
- tyr1 (tyrosine 1): tyr1<1> PMID:2116788
- streakex (streakex): streakex<1>
- vao (varied outspread): vao<1>
- Torsin (torsin): Torsin<KO13> PMID:22022556; Torsin<KO78> PMID:22022556
- tri (trident): tri<1> (dominant, partially)
- mel (melanized): mel<1> (recessive)
- v (vermilion): v<t>
- taw (tawny): taw<1> (recessive)
- y (yellow): y<td> PMID:16052739; y<TDH-1039> PMID:12702682; y<ps4-1> PMID:15342512; 408 more
- thl (thick legs): thl<1>
- ple (pale): ple<unspecified> (larval stage) PMID:29306642; ple<unspecified> PMID:10607562
- dlv (deltoid veins): dlv<1>
- sto (stocky): sto<tpw> (recessive)
- amb (amber): amb<1> (recessive); amb<2> (recessive)
- AsnRS (Asparaginyl-tRNA synthetase): AsnRS<ts2> (recessive) PMID:8683095
- ful (fuliginosus): ful<45j>
- l(3)86Fa (lethal (3) 86Fa): l(3)86Fa<1> PMID:6800878; l(3)86Fa<2> PMID:6800878
- Streak (Streak): Streak<1>
- mis (misproportioned): mis<1> (recessive)
- dkl (darker legs): dkl<1>
- swy (swarthy): swy<1>
- Rpn3 (Regulatory particle non-ATPase 3): Rpn3<1> PMID:8683095
- m (miniature): m<68>
- osh (outshifted): osh<1> (recessive)
- sby (small body): sby<1>
- CtsL1 (Cathepsin L1): CtsL1<unspecified> (recessive) PMID:9662479
- dss (disturbed segmentation): dss<1>
- su(f) (suppressor of forked): su(f)<6>; su(f)<4>
- flp: flp<1>
- Delta (delta): Delta<1> PMID:17246581
- exi (exigous): exi<1> (recessive)
- smp (small pallid): smp<1>
- Pu (Punch): Pu<E18A> (embryonic stage) PMID:2500290
- ef (elfin): ef<1>
- mib (miniature bristles): mib<1>
- btsz (bitesize): btsz<unspecified> (recessive) PMID:14581614
- Abd-B (Abdominal B): Abd-B<Mcp-1> (male, recessive) PMID:11117736; Abd-B<Sab-1> (male, recessive) PMID:11117736
- crm (cramped): crm<swa>
- rg (rugose): rg<P>
- bab1 (bric a brac 1): bab1<D1> (female) PMID:11973274; bab1<A128.1F3> (female) PMID:11973274; bab1<P> (female, recessive) PMID:11973274
- db (dark body): db<L17> PMID:2118870; db<1> PMID:2118870; db<1>; 1 more
- b (black): Adc<unspecified> PMID:10080891; Adc<b-81f1>; Adc<79a3>; 2 more
- l(2)37Cd (lethal (2) 37Cd): l(2)37Cd<5> (recessive) PMID:8683095; l(2)37Cd<ts1> (recessive) PMID:8683095
- smk (smoky): smk<1>
- Scoop (Scoop): Scoop<1>
- pallid (pallid): pallid<1>
- shr (shrunken): shr<1>
- Ctr1B (Copper transporter 1B): Ctr1B<3-4> (conditional) PMID:12966081
- thv (thick vein): thv<1> (recessive)
- rk (rickets): rk<crm>
- Spn27A (Serpin 27A): Spn27A<ex32> PMID:12456640; Spn27A<e02539> PMID:19951294
- obl (oblique wings): obl<1> (recessive)
- bab2 (bric a brac 2): bab2<D1> (female) PMID:11973274; bab2<ftz-f1-66.3> (dominant, male) PMID:11117736; bab2<E3> (female, recessive) PMID:11973274; 1 more
- mk (murky): mk<1> (recessive)
- bi (bifid): bi<omb-282> (male, recessive) PMID:11117736; bi<omb-3198> (cell autonomous, somatic clone) PMID:12015301
- en (engrailed): en<79.Δ1.5.Tag:HA> (adult stage) PMID:30662949
- abt (abnormal tergites): abt<1>
- Ddc (Dopa decarboxylase): Ddc<DE1> (adult stage) PMID:3106149; Ddc<ts2> (adult stage) PMID:3106149; Ddc<ts2> (pupal stage) PMID:3106149; 1 more
- ml (minute-like): ml<1> (recessive)
- svr (silver): svr<poi>; svr<1> (recessive) PMID:8580497
- mats (mob as tumor suppressor): mats<e03077> (somatic clone) PMID:15975907
- dusky-body (dusky body): dusky-body<1>
- negro (negro): neg<45j>
- speck (speck): speck<MB02738> (adult stage, recessive) PMID:32709620; speck<31B> (adult stage) PMID:32709620; speck<35A> (adult stage) PMID:32709620
- Dipr (Distal into proximal): Dipr<1> (dominant) PMID:6801435
- Bkd (Blackoid): Bkd<M> (dominant)
- pig (pigmy): pgmy<1>
- Baldspot (baldspot): Baldspot<02281> (recessive)
- wap (wings apart): wap<1>; wap<2>; wap<3>
- lacquered (lacquered): lacquered<13>
- nrs (narrow scoop): nrs<1>
- Ype (Yippee): Ype<s-1> (adult stage, female) PMID:35266526; Ype<Chi-A> (adult stage, dominant, female) PMID:35266526; Ype<Chi-A> (adult stage, male) PMID:35266526; 2 more
- mdg (midgoid): mdg<1> (recessive)
- pt (platinum): pt<1>
- tf (trefoil): tf<1>
- pAbp (poly(A) binding protein): Pab<1> (dominant)
- Alas (Aminolevulinate synthase): Alas<unspecified> (larval stage) PMID:29306642
- msc (melanoscutellum): msc<1> (recessive)
- stw (straw): stw<unspecified> PMID:814038; stw<D> (recessive)
- e (ebony): e<Δ1027priEE.mCh> (adult stage) PMID:35100378; e<CRISPR4> (adult stage) PMID:31118901; e<Δ1017priEE.mCh> (adult stage) PMID:35100378; 15 more
- lgh (longhaired): lgh<1>
- sts (streaked sterni): sts<1>
- Snr1 (Snf5-related 1): Snr1<R3> (somatic clone) PMID:12645932
- stt (spotty): stt<1>; stt<2>
- br (broad): br<BRcore.TNT.Q1.Z1.hs> (heat sensitive) PMID:11959833; br<BRcore.NS.Z3.hs> (heat sensitive) PMID:11959833; br<BRcore.Z4.hs> (heat sensitive) PMID:11959833
- E(z) (Enhancer of zeste): E(z)<A691G.αTub84B.EGFP> (adult stage) PMID:37314226
- drw (droopy wings): drw<1> (recessive)
- trb (thread bristle): trb<1>
- sup (superwith): sup<1>
- pat (patchytergum): pat<1> (recessive)

Identifier: FBcv:0000356
Synonyms: body color defective; body colour defective
Parent terms: is a visible
